BMAL1 (basic helix-loop-helix ARNT like 1) (part 5 of 6)
Homo sapiens, GTRD 20.06

Method: at least one ChIP-seq meta-cluster of the factor in the promoter, -1000 to +100 bp from the transcription start site

Bound genes, continued:
SLC38A4, MIF4GD, EIF3B, MOB4, SDAD1P1, RPS2P24, CDS1, VGLL2, KLLN, AC009630.3, SLC25A11, SLF1, NRDC, ENSG00000230398, SMG1, ENSG00000248993, ENSG00000259053, IQSEC3, UBE2C, AL158835.2, RPP38-DT, CAB39, ENSG00000267147, SCP2, KATNAL1,
TAT-AS1, RCC2, DAW1, SLC46A1, ENSG00000235084, AL132642.1, TTLL7, STRA6, CBX8, ITGA3, LAMTOR5-AS1, ZIC5, TTK, ENSG00000256632, ENSG00000230796, EPCIP-AS1, TMEM163, CLIP3, AC134312.2, AL392046.1, CCZ1B, SDCCAG8, LINC02863, ENSG00000227205, MELK,
SLC17A3, MIA2, PCNX1, PREX1, AC109462.2, FAM107B, RAG1, TOMM40, ARHGEF9, MIR4734, AQP6, SETD6, KMT2A, AC010976.1, GAK, RGS12, PUS7L, ENSG00000259522, RPL26, LOC101927657, ENSG00000267852, EXOC2, CCDC12, MAPKAPK2, TRAIP,
SLC50A1, PLEKHG4, FAM25A, ENSG00000151327, COX18, STARD7, RCBTB2, PDE3A, ENSG00000258325, MXI1, TMEM63A, AL050403.2, SNORD115-11, ZNF233, RNF10, ELMO1, ENSG00000105793, AAK1, CAPZA2, C11orf71, GPRC5C, TLE1-DT, ENSG00000270419, CINP, H4C5,
ENSG00000283023, CRTAP, ENSG00000254010, ATP1A3, ENTPD6, AC012322.1, SLC35E1, SLC37A2, ZBTB48, ROR2, AK1, DUOXA1, AC243571.2, ALDH3A1, POU3F2, ZNF214, RHBG, UBE2D3, CBX4, TGIF1, CSK, TMEM183A, NOMO3, IGDCC4, SH2D5,
ZCRB1, AC004691.1, SATB2-AS1, LCK, EIF2B2, MBTD1, QTMAN, ANKRD33B, MT-ND4L, POLE2, SMAD7, CHCHD7, AC106799.1, RPL10, ENSG00000271180, AL442128.2, ENSG00000261832, RARRES2P10, KIAA0040, RER1, TRO, EXOC7, ZCCHC24, MADD, RAB18,
DDX3X, C8G, PTDSS2, APBB3, EPC1-AS1, DOLPP1, ZNF205, MIR3976HG, ARHGAP4, RHOT1P1, ENSG00000167774, PNRC1, MRPL1, AC017104.1, ENSG00000230618, C2CD5, TMEM258, CYP2J2, PSPH, FBXO17, SCUBE3, AHRR, ENSG00000271581, CEP104, SEMA6A,
ENSG00000283663, USP15, PGD, CCDC150, ZNF185, SAGE1, STX8, RNF103-CHMP3, SLIRP-OT1, RELL1, KRT18P65, FITM2, AC104695.4, ZNF664, HIF3A, CTNNB1, STX16-NPEPL1, RUNDC3A, DMTF1, AL162386.2, KHDRBS2, TMEM42, LINC03053, DLG5, HILPDA,
POLR1HASP, SIPA1L3, BCRP2, ENSG00000274481, ENSG00000231980, NNT, LINC00635, ENSG00000255921, HLX, COX5A, BNIP2, AP2M1, CEP164, ZBTB4, CABIN1, PAX5, ENSG00000260650, KLHL7, STEAP2-AS1, CLDN11, ENSG00000215493, ENSG00000164393, ACADVL, PRSS23, MCM4,
KRT8, SENP8, PKP3, MRPS9, COTL1, PLCB4, ENSG00000232050, VSTM2A, AC007795.1, CNPY4, NOD1, MAP1A, ST7-OT4, CYFIP1, NXPH3, SIRT5, RNF146, DPP8, RFNG, PRKAR2A, KAT6A, OBI1-AS1, YWHAH, VTN, DEPDC7,
SDC2, FAM120C, ENSG00000235105, ANKRD34C-AS1, GPR143, INTS10, SYNE2, ANKRD6, NRBP2, RPUSD3, ENSG00000237264, ATP5MC3, PLK2, POC5, IL18R1, PPP1R9B, CEBPA-DT, LOC400622, SAC3D1, TROAP, LINC02026, MTA3, SLC16A10, NDUFAF6, THSD7B,
PPP5C, ENSG00000253535, COPS5, ENSG00000231909, ANKRD36, WWP2, FGF18, TJAP1, SEC16A, MTCO3P12, TSPAN11, KLF6, ZFP28, RNF115, USH1G, PAFAH1B2, RHNO1, BRAP, TXNL1, LINC00658, SAXO6, LZTS2, MAPK14, LINC02724, DNAJC17,
GDPD5, CYRIB, TXNDC17, OTUD6B, STX10, TSG101, MCHR1, CSF3R, SOS1, MIR548X, RWDD2A, CDC42, AP000911.1, GDF15, DNAJC30, ZNF33B, ENSG00000246596, ENSG00000267036, C1QL1, ENSG00000215067, MFF-DT, AL139384.2, CTTNBP2NL, ENSG00000236021, GTF2H3,
TH2LCRR, NEURL2, COPS8-DT, ENSG00000258957, ATE1, DUSP16, TBC1D20, SLC12A2-DT, ANKRD20A5P, NSUN2, ILF3, MECR, MRTO4, NCKAP5L, SHC4, ENSG00000255992, NDUFAF5, HECTD3, ENSG00000249960, UFD1, PRKCZ-DT, CSNK1A1, MYLK, SKOR1, HAPLN2,
DPY19L1, COL7A1, GPI, HCG25, TIPARP, NR2F2-AS1, TLCD3A, USP32, ENSG00000269968, LINC01134, CD99L2, MYO1C, ENSG00000258465, BBX, STIM2, AC009505.1, LINC01159, SYNCRIP, HAS2-AS1, IQSEC3P2, SLC25A5P5, DUSP28, ENSG00000254265, RPS6KA5, FABP5P3,
TMED3, ENSG00000260281, PLK1, CLMB, CNOT7, MICU1, SESN3, CFAP221, ABHD14A-ACY1, RSPO3, ENSG00000237438, ENSG00000220734, KIFAP3, TRIM33, SIDT2, AP001178.1, FADS3, SLC39A1, ENSG00000276116, TRAM2, M6PR, ENSG00000276210, TMPOP2, LINC01833, SLC41A3-AS1,
CDK6, TMEM214, CCDC138, ZNF260, MAPK12, FAM120A, CPNE3, ENSG00000255138, AC093503.1, LOC101927572, IFT70A, ENSG00000267280, BRD4, ARL5B, TBC1D12, VPS33A, ENSG00000228817, VPS28, GRID2, ZMAT5, INSM2, RANBP2, CDC14B, KCNK1, ADGRE5,
ENSG00000272822, KCTD11, AMZ2, FHIP1B, ODAD3, NRP2, TMEM14B, C1orf198, ZNF627, SLC25A39P2, NREP, CYB5D1, PHACTR1, TRUB1, RBSN, AC064801.1, MUC1, CD22, ZNF3, L1CAM, ADPRS, ENSG00000232098, LOC105379178, NDUFAF8, ADGRB1,
AF213884.3, VGLL4, TMEM45A, AD000671.3, ENSG00000163602, ENSG00000260411, ANTXR1, NID2, LINC02583, SNAI1, LYSMD1, AL160313.1, ZSCAN9, IFNGR2, ZNF438, AC113189.1, AC002456.1, FARSA, MIR6853, H2AC21, PNKP, SHTN1, CROCC, ALKBH6, DAB1,
FZD2, BOC, POFUT3, TRAPPC14, KIF21A, RNASEH2A, EEIG1, PLXNB3, U2AF1L4, NSUN5, G6PD, DDC, RPS20, TTC21B, ENSG00000245904, ABTB1, ZEB1-AS1, NUDC, TRAJ57, CLASP1, ENSG00000248807, SOS2, IGBP1, HMG20A, FERRY3,
A1BG-AS1, ZNF462, NCS1, LINC02003, MRPS12, VWA8-AS1, AP4M1, ENSG00000259943, EFCAB14, ENSG00000260584, BAG4, UBXN2B, DPH1, TAS2R62P, PCSK5, ENSG00000270604, ADAM15, TAMM41, PI4KB, GALNT4, ANKRD13C-DT, ALG6, AOX2P, EEF1E1, PIK3R5-DT,
ALKBH1, ABCE1, PRXL2C, ZNF532, ITGB8-AS1, AC110285.5, LSM12, SCYL3, DYM, ZDHHC7, TEX54, FHL1, RPL13A, SIAH1, NOL3, COL15A1, ENSG00000225173, USP38, SYNDIG1L, TM7SF2, SLC35F5, AC096536.2, CUTC, ABHD3, ENSG00000271707,
RNF145, MAGEH1, HARBI1, EFHD2, PPP1R42, AL031186.1, GOLGA2P1, TMEM135, DCAF5, ZNF343, AL359397.1, ZBTB18, PPP1CC, ENSG00000235636, PDK1, ENSG00000235050, CAGE1, CCDC9B, MRPL37, NLGN2, GOLGA4-AS1, HAUS4, AKAP1, AC008738.1, NSMAF,
ENSG00000278822, KANSL1L, TINAGL1, NDUFA12, DCAF11, RAD18, MSH5-SAPCD1, BUB1, GUF1, WDR41, ENSG00000174678, WDR5B-DT, ARG2, PURPL, TIMM22, MIGA2, ANKRD10, SKAP2, AVL9, PIGA, PTPRS, ENSG00000232273, GATAD2B, RCOR3, YIPF5,
CARMIL1, ANKRD33, CHIC2, EIF2B3, UNC119, GSTCD, ZNF286A, SRCAP-AS1, DTWD1, ENSG00000272057, RPL17-C18orf32, RRP1B, ARHGAP40, NDUFS1, FAM86JP, GXYLT1, MAVS, MRM2, MTG1, AC008572.1, NDUFAF7, ENSG00000258130, ENSG00000248503, ZNF184, ENSG00000258072,
TUBB4A, EXOSC1, NSDHL, ENSG00000225282, FAM222A-AS1, GMPPB, VPS35, CCR10, STK38L, WDR87BP, LINC00632, GREB1L, IGSF1, SKA3, LIMK2, RNF113A, CDC20B, AC090115.1, CTDSP2, TRIM36, ESPL1, ZER1, PLCD3, AC090360.1, TMEM53,
ENSG00000258582, NOP2, SMG7-AS1, WDFY3-AS2, ALG10B, ZFP62, ENSG00000267314, METAP1D, SH3BP5L, PNPLA3, MIRLET7IHG, ATPAF1, RTF2, HAUS5-DT, CYSTM1, TNIP1, AC026202.3, DIXDC1, C11orf91, DCHS2, MIR5787, ATP6AP1, CAMTA1, PPM1G, COL17A1,
AL161785.3, ENSG00000278861, CUL4A, TRAJ58, SLC9A3P2, ELOA2, GNG5, AL357078.1, ZNF558, PGAM1P5, ANKRD26, LINC01779, IRS1, MAPK8IP1, NUDT22, DNAL4, RNASE7, PAM, ENSG00000262481, PDGFB, ZNF526, SLC7A6, ANGPTL4, LOC124900372, ENSG00000203546,
MRPL53, ENSG00000269547, RNU6-513P, OTULIN-DT, AC006504.1, ENSG00000227141, OLFM3, TEAD2, ENSG00000264300, FOXP1, MBIP, ALS2CL, NISCH, ENSG00000159239, LIAS, LINC01148, SWI5, C1GALT1C1L, MFAP2, KIT, SH3TC1, CPT1A, CDK5RAP1, RAB3IL1, DPY19L2,
NPEPPS, CCNL1, ZP3, HPS4, GALNT17, ENSG00000276670, FEM1A, NR4A3, PSMB8, RTKN2, ORC2, VAMP5, PIP5KL1, AC016257.1, AC242988.1, CNTROB, EIF4EBP3, AC145207.2, HAS3, BPIFB6, ANXA2R-AS1, TIMM21, ZDHHC2, CCDC24, TMPRSS7,
FRG1, TMEM17, RLIG1, ENSG00000242337, NECAP1, IPO13, MAP3K5, TRIM59, TRIB2, TASP1, NUDT3, ZNF616, SRSF1, ENSG00000279539, PODXL, USP20, AXIN1, HDAC4-AS1, STX1A, PSEN2, TAFA4, ARL1, NIM1K, AKTIP, ENSG00000272721,
GPR160, LMCD1, WDR11, STPG4, AC009093.2, RNU6-923P, RNPC3, POLR1E, KLHL12, PHC1, LOC729732, ENSG00000215094, OBSCN, ABL1, MAP3K3, MTFR2, NIPAL4, LOC124903629, C3orf80, ATP1B1, RNA5SP528, STOML2, ENSG00000182814, KLF14, CPLANE2,
RAD23B, KIAA1671, MMP3, MIR30A, ENSG00000259788, ITGB1-DT, FRG1-DT, ENSG00000234521, METTL13, AL596087.3, PHACTR3, NKTR, SH3BP1, CRLS1, MICAL3, LINC00847, PCOLCE-AS1, ENSG00000280129, AC003101.2, DLGAP4-AS1, AC026770.1, AC021594.2, ART5, TBCK, MIOS,
TGFB2, CAMSAP1, KCNS3, UBL5, SLC14A1, LPAR3, CHST8, ENSG00000266718, LINC01558, OVOL2, WWP1, ITIH6, GEM, KDM5B, P3H3, AP001107.3, MRPL41, SEC11A, TMEM63B, ARRB1, EMSY-DT, ENSG00000228175, LRRC58, ZNF711, FAAP100,
JPX, PRORP, CRELD1, MEMO1, AP001437.1, AC015912.3, CABLES2, FNDC4, PEPD, DHODH, SLC5A4-AS1, CTH, ENSG00000230525, ACTR10, RN7SKP153, LURAP1L-AS1, RAD51D, ENSG00000119812, FAM184A, LOC105371200, CPNE8, KRT18, ITPRID2, ENSG00000267303, AC096920.1,
PSD, ARL10, PNCK, HK2, ENSG00000226964, AL109614.1, KATNAL2, MFSD1, ENSG00000265451, HBP1, POLRMT, BCL2, LUC7L, EPB41L1, ENSG00000231170, UBXN1, DPM3, PAX8, CTSV, ZNF140, BIRC5, UCHL1-DT, AL669970.1, TMEM263-DT, ENSG00000254518,
AC007881.2, FAM47E, ARCN1, LINC00898, SNHG3, SGK3, C5orf22, MYO7B, AP1S3, TRMT9B, BRCC3, ENSG00000064489, EFHB, CENPN, HEXA-AS1, ENSG00000261575, THAP3, MFF, FGD3, MIR4525, AGT, NDUFC2-KCTD14, MIR449C, BX323046.1, VASH1,
MCTS2, GIPR, MIR219A1, CAMK1D, AC016831.1, TEX9, SOX7-AS1, FCRL2, ENSG00000274775, METTL27, AC084809.1, TTC4, KDM4B, ACADM, PPT2, SP9, CFAP96, SLCO5A1-AS1, ALS2, SCARNA2, CCDC9, FOXD3-AS1, BCL9, EMC2, MIR210HG,
PKP4, NGRN, PYGL, TTBK2, SOD2, TUSC2, AFF2, SDHAP4, RNU6-163P, KDELR2, AC023790.2, TMTC3, RRP36, BCKDHA, AC007656.2, CFAP52, ADAMTS1, RABIF, ENSG00000275674, GALNTL6, AC013451.2, BTNL9, ACBD7, TMEM109, SYNPO2,
INO80B, USB1, MAP7, RBBP8-AS1, SRPK1, CORO1B, GPR137, CST5, JAM2, TSPAN15, TRIOBP, USP36, RNA5SP277, GUSB, IL6R-AS1, ALKBH2, AC021188.1, AC005999.1, HSPA5, LRRC72, ESS2, UQCRQ, SHROOM4, DDX51, RNA5SP146,
ZNF662, HDAC1, PIMREG, MYO18B, ENSG00000283590, PPHLN1, ENSG00000274798, PARD6A, MAPK6-DT, SFTPB, MIS18BP1, RNA5SP377, DTWD2, HSPB1, ISY1, TRDMT1, PKIA, MIB2, BIN2, FDPS, MIR17HG, FOXK2, TRUB2, RGR, FGFR2,
ENSG00000249673, MIR6737, PILRA, MARVELD1, TBL3, RPL23A, HMGN3, RPL23AP5, ZNF692-DT, MAP2K2, MPRIP, WAPL, PEX1, AC007950.2, RSL24D1, WNK2, USP11, RPS15AP20, ADGB, SKI, TGFB3, AREG, COMMD1, ENSG00000237786, SPINT1-AS1,
CACNA2D1, NUTM2A-AS1, WDFY2, EGR2, MTMR1, PCDH10, U2AF2, ERP29, CFAP57, SLAMF8, ENSG00000263963, PLSCR1, NASP, ZNF691, TMEM179, LINC00886, HMGA1, ENSG00000279114, LRRC43, PKMYT1, BAG1, ENSG00000250938, ENSG00000215765, EEIG2, FLCN,
HIRIP3, ENSG00000270177, XPNPEP3, ENSG00000280734, TSSK6, KCNC2, IFT22, HSD17B12, SLC35F1, MIR760, TSLIG3B, GNPDA1, RPRML, NPAS4, AC104187.1, ASPHD1, ENSG00000228928, FSTL3, SPEF1, NFKB1, CMTM7, LINC03126, CLN5, AC233992.1, ENSG00000238279,
USP4, ZNF23, CDIPT, ENSG00000260018, CCNP, CDK16, ENSG00000233902, MIR1244-2, SRFBP1, AMIGO1, ZNF688, COA3, B4GALNT1, TSTD2, NR2F1-AS1, ATF5, SSR4, RHEX, FOXRED2, NDUFA7, CC2D1B, ENSG00000261029, APBB1, SH2B2, CFAP119,
ENSG00000226819, S100A16, CKAP4, AMD1, MIR3659HG, AL137798.1, PSMC3IP, CHAF1B, LRRD1, ZNF213, SFXN2, TET2, ITGA4, ENSG00000261423, POMGNT2, AC009720.1, AL391069.3, BCL7C, DPP9, ZNF691-DT, CFLAR, ROM1, AKAP19, VPS29, GPR173,
MOB3B, AL691432.2, OGG1, POLR3B, TENM3, MIR4458HG, ACTR6, ZNF782, AC005005.4, MMP2, AC073389.1, DDX19A-DT, TBC1D2, BAK1, LINC00473, ENSG00000229946, KRT80, ENSG00000280194, E2F3, GTF3C2-AS2, HSD17B10, INTS6P1, ENSG00000214439, AC069185.1, RO60,
APOLTP, PMP2, GSE1-AS1, OCA2, TMEM11, ENSG00000268266, VPS13D, KIAA1143, ZHX2, GRK4, VAMP3, PHACTR4, TBC1D24, TEX28, RNA5SP155, TEX264, TBC1D8-AS1, JAM3, ATP5PD, EFNA3, KICS2, PTPDC1, ENSG00000260874, ENSG00000260350, ENSG00000233547,
DHPS, YWHAE, ENSG00000213032, AL160396.1, AC087190.2, MAGI2, ULK3, KRT18P34, SLC6A16, MTTP, ENSG00000215102, NHSL1, PABIR2, UBE2D4, AC008736.2, UBR5, DNAAF5, VPS37D, OGDH, CYP27C1, ABHD16A, ZFAS1, STC1, ZNF672, ENSG00000257129,
HLCS-AS1, SLC60A1, ENSG00000250039, C19orf44, SESN2, OTUD4, UPF1, LPP-AS2, AC006450.2, NAGLU, CD63, MYBL1, BAMBI, AC005832.1, HPS6, GTF3C4, ENSG00000259467, PTRHD1, SIGLEC11, AKAP10, DCAF17, TRBV3-1, GTPBP3, FAM110A, RNF38,
CHST6, HBS1L, AL132857.1, ENSG00000237436, E2F6, MTM1, ENSG00000256221, ENSG00000252211, USP42, TRIM8, FAM199X, DMAC2L, ENSG00000227747, ENSG00000283563, FLOT2, MTRES1, SLC38A10, RUNDC3B, NABP1, MAP3K10, BIN1, RAET1G, ENSG00000276089, ZMYM3, TRAPPC2L,
ENSG00000251405, CLDN18, SLC30A2, SERTAD2, IL12RB1, PITPNB, GSE1, TMEM234, SMKR1, BLOC1S5-TXNDC5, CHD7, PVT1, DDX59, MBNL1, IRF2BP2, MEIKIN, AL132655.2, RPL8, PALM2, GLYATL1, CYP24A1, ENSG00000235237, ENSG00000254151, HLA-B, AC012306.2,
OBSL1, ENSG00000272459, RN7SL420P, CD151, BMP8A, TOB1, ENSG00000263063, PTK2B, MANCR, ENSG00000269533, SCN1B, IFT172, COX6C, MME, ATP5F1B, PGAP1, CLN8, AL358472.4, BTF3L4, SLC25A30, TMEM131, IRF1, TCHP, ZNF618, ENSG00000213770,
RAD1, ENSG00000254692, ENSG00000228015, ROBO1, RN7SKP116, ANP32B, Z95114.4, ENSG00000253320, BLTP3B, ENSG00000230555, GTPBP4, SMIM14-DT, BLOC1S3, ENSG00000279791, AL109976.1, CCDC92B, ZNF689, WWOX, LINC03146, ABHD12B, AMOT, ENSG00000237236, TRIM45, NMRK1, PIK3C3,
RBM5, TMEM132B, TRIM7, GPT2, CWC15, BBIP1, AP002812.2, AC093512.1, ENSG00000270344, CTSO, CFL2, TEAD3, SULT2B1, CCDC180, XPO5, CCNJL, CES2, MRPL45, EFEMP1, FEM1B, UQCRH, SAT1-DT, DICER1-AS1, HYAL3, NAGA,
CAP1P2, OVCA2, HIP1R, CCNJ, MIR425, THRAP3, SLC12A2, UNC45A, NCOA4, ZNF764, CCNT2, CYP2R1, ENSG00000226558, KRT14, ENSG00000272374, FBXO32, RAB43, FBXW8, AC007250.1, ADD1, LRTM2, WRAP53, FBXO46, NR2F1, ZNF555,
STXBP2, ANKRD17, ABL2, RBM10, DOCK7, SEMA6A-AS2, YIPF4, CZIB-DT, ADGRL1, CCNB1, TCOF1, CTDP1, CD9, SOX9-AS1, AC007563.2, KPTN, AP003550.1, RPS27A, NPC1, PNRC2, THAP9, GTF2IRD1P1, ITPR1, NOL4L-AS1, CLCN6,
CNNM2, ADAM22, ENSG00000272273, RNF141, ENSG00000267554, IP6K1, PHOX2A, RNU4ATAC, QDPR, DUS2, CRELD2, ENSG00000238286, TNFAIP2, LINC02614, DISC1, SLC25A27, CAST, GPR156, SAP30BP, TSPYL2, C17orf58, SPNS1, CLCN2, ENSG00000243766, RBM34,
KYAT1, POLD4, STIM1, HECTD4, MXRA7, SLC41A1, EARS2, RABGGTA, SLC24A3, LOXL1-AS1, INTS9, ECD, SNTG1, GNAO1-DT, ENSG00000259461, MAD2L1, POLR2J2-UPK3BL1, LRRN1, CTBP2, RNA5SP357, ENSG00000260081, LINS1, SERHL, THBS3-AS1, SPTB,
ENSG00000267282, CCER1, ERBB2, ENSG00000272438, TDRD15, SSBP4, IHO1, IFT20, SLC6A12-AS1, ENSG00000267737, KLF16, PLEKHA2, TSLIG3C, RAD9B, CHRNA4, EPB41, ATP1A1, PRDM8, ADCY6, LOC101928188, FLYWCH2, TMC4, VWA5B1, MORN2, ATG16L2,
GNL3, FAM169BP, VPS37B, KLF3, U2SURP-AS1, RNA5SP530, TAF3, LARP6, ENSG00000236025, AC010336.3, ADAMTSL4, TAF4B, ENSG00000275948, NETO2, ACADL, ARPP19, DBN1, YAF2, GYG1, ENSG00000271853, FARP2, RAE1, RBM7, TTPA, KLF2,
NTPCR, ING2, SYTL3, ZNF266, OSER1, SNORA26, ZNF154, GAS5, ZDHHC19, ENSG00000271938, CPSF7, PCOLCE2, ENSG00000235910, SMC3, GLT1D1, TRPV3, SLC35C1, AC019257.2, ARAP2, SDF2L1, RBBP4, ENSG00000260443, SNRPE, AL008635.1, ENSG00000255182,
ILF2, ENSG00000259595, SCAP, ANO10, ALDH6A1, DERL1, PANX1, AP000894.4, SMAD5, AF235103.1, ANKEF1, AC108463.2, FAM174B, IRS2, ZFX, ARC, ENSG00000203321, CASP4, ENGASE, COX11, ALG8, RBMS1, CWC25, ENSG00000105889, FXYD5,
LAMA5, RIPOR3, DUX4L26, TMEM25, BRWD1P3, ABI1, RDH10, LINC00964, CAT, LOXHD1, APLN, ENTPD1-AS1, COPS7B, LPIN3, LINC02965, ENSG00000156273, SYCE3, FNDC3A, SRP14-DT, ASCC2, IRX3, ENSG00000255663, PRUNE2, CA13, ADAMTSL3,
CYP2U1-AS1, KLHL28, HMGN1P9, BX255925.1, CDK3, CHST14, SWT1, ENSG00000236869, TM2D3, FAIM2, CCDC146, TUBA3D, GNAI1, MICAL1, LMNB1-DT, TMED1, ENSG00000235510, MIIP, ENSG00000203804, AC016737.2, ENSG00000224505, KIRREL2, PTCH2, AKAP9, PURA,
CAB39P1, NAT10, DBH-AS1, GLIPR1L2, TSSC4, ENSG00000213061, TEX14, ZNF428, ELP1, RN7SL692P, ZYXP1, MBD2, CCNG1, DSTYK, MAN1A1, CDK18, EN1, AC106789.1, VPS18, SDHA, NUBP2, TBC1D5, RAP2B, KRABD3, ACTR3,
ATF4, TOB1-AS1, DIO2, SIPA1, ENSG00000204060, GRM5, ABCC3, MCAM, PDE11A, C6orf120, RANBP3-DT, TENT5B, LINC00937, MBOAT2, TMCC3, BRD3OS, AL138478.1, BOD1L1, B4GALT1, AC079834.2, AC092171.4, CBLN1, TLR5, CCDC124, PSMD14-DT,
PITHD1, ATPSCKMT, ENSG00000240063, SNX30-DT, GGT7, LOC124903398, CEBPB-AS1, BAZ1A-AS1, ENSG00000215165, TRBV4-1, NHLH1, AC010333.3, SLC9B2, TRPT1, MDP1, AC002470.1, APOM, CCND1, ZNF783, TMEM64, ENSG00000231082, MAPK8IP3, BARHL1, MCM3AP, ENSG00000206417,
LOC105370802, BICDL1, TCTN1, RAB1A, AC112176.1, LOC105372747, CCHCR1, ZNF619, MYBBP1A, ST3GAL4, AC005381.1, SLC31A1, PIKFYVE, CDC42BPA, ATP2C1, DGKQ, TMEM63C, B3GAT3, JPH1, GOLGA8A, C1GALT1C1, CCNA2, SOD1P3, ALKBH5, SSTR3,
CORO7-PAM16, TRPC6P7, UHRF2, ENSG00000283108, IKBKG, AUP1, AL356441.1, CHMP4C, ASB4, VAPB, TZMP1, AC009118.2, ZNF232-AS1, WEE1, TTC14-DT, CLPSL2, RPSA, AIRIM, CACNB3, CEP57, MDN1, ENSG00000273189, RCOR2, PXK, CLPTM1L,
CLK3, PMS1, NFIA, UBE2L6, SYPL1, HOMER3, GXYLT1P7, COIL, FRAS1, SEL1L3, CD2BP2, ENSG00000261711, ZSCAN32, CGGBP1, APRT, CHST10, ANP32E, INCENP, CCNYL2, UQCRC1, SRRM5, CETN2, AP001107.5, SLC2A6, ENSG00000215447,
RASD1, SAMD11, CLIP2, SPATA16, FAM86FP, CBX3P2, PAICS, MIR3621, VSIG10, ENSG00000279422, ZNF319, CDCA8, RNASEH1-DT, FAXC, FAM114A2, TWSG1, NCAN, AL021878.2, ARK2C, LOC105369885, CDIPTOSP, MTMR9, MICOS13, AC079336.1, COL6A4P1,
FOXO4, PSMG3, CALCR, RRAGB, AC234772.2, PDIA5, AC106028.2, GCC2, NAB2, UFL1, MYO19, GLI2, ENSG00000242242, WDR35-DT, UNC50, MITF, CRISPLD2, SEC24D, TRIM11, BRD3, PRH1, GRIP2, ENSG00000269304, UBQLN4, OPTN,
ENSG00000280186, ENSG00000251583, SEPHS1P6, BRPF1, TUBGCP5, ENSG00000239332, ZNF507, MAP3K9, ZNF865, ENSG00000149557, SVIL-AS1, AC087190.1, SIRAL1, TOLLIP-DT, AC010913.1, LOC107985020, PKN2, SLAIN1, IGFBPL1, DHRS2, CLSPN, ENSG00000214743, FZD4-DT, AC008667.4, COX4I1,
TRIP10, ERCC4, NPC2, CRTC3, SUMF2, RN7SL2, IMP4, AL583722.1, NNMT, ATF6B, NPRL2, ZNF550, CUX1, BCL11B, CEBPA, CD1C, MIR3181, ENSG00000255400, PHLDA1, CDC42SE2, LINC02633, ENSG00000258568, PKIA-AS1, C4orf36, RESP18,
FGF14-IT1, PARP6, DEPDC1-AS1, ZNF18, BIK, HABP4, ABCA2, OSGIN2, CCDC136, PMP22, LTBP4, PERM1, PALS2, ORAI1, ZDHHC5, PLXDC1, HSPE1, CWC27, ENSG00000254680, DDX43P3, DLG4, SERHL2, CDS2, AL049796.1, ENSG00000168852,
HEXA, RBBP9, GDPGP1, PDSS2, ADAMTS16-DT, CBL, USP2-AS1, RNF207, MPPE1, ABHD5, IGLVI-42, FEN1, MIMS1, LOC100288637, CLIP4, MIR1238, NAA60, KIF6, AC132872.1, RPL17, SERTAD3, THADA, FARS2, AGBL5-AS1, MIR378D2HG,
PROX1, LINC00602, MARK4, WDR53, TMF1, PGK1, ENSG00000267321, TUBA8, ZNF699, NCK1, EFHC2, LONRF3, DIO2-AS1, POGK, P4HB, JARID2, TMEM62, TGM2, ENSG00000230729, DLGAP5, TUT1, PPP1R12A, SF3A1, MIR8056, PIGC,
BIRC6, GMPSP1, SMIM24, CCDC85C, OIP5-AS1, FAAH, PRPF19, NRXN3, AC002511.1, OSBPL11, TRIM44, ENSG00000205534, NRXN1, SIGIRR, LOC105370792, FMNL3, FAM120B, NIP7, PUF60, CHROMR, LIN54, SIRT6, DNAJA3, SELENOF, AC074327.1,
PSMG3-AS1, PLEKHA5, TACR2, FRMD4B, ZNF761, LMBR1, CHSY1, EP300-AS1, ZMAT3, LINC02181, LRRC75B, MIR124-2HG, AFF3, LINC02875, H3-3B, FOXN2, PRELID3B, TRIM23, SNORD49A, PPP3CA-DT, RRN3, ARIH1, LIN37, DDX49, DIABLO,
ENSG00000169084, SMAD2, CA8, LRRC40, PTPRN, UNC5A, LPIN1, DLX4, HOXB8, SALL1, MLXIP, ESRP2, VRK3, SPTBN5, PNMA3, AC010654.1, MSL2, ENSG00000235616, LINC02371, DAZAP1, PTBP1, AC022509.4, RRP12, PRXL2A, ATP5MC1,
AP2B1, MORN5, PTPN12, PRPF6, CIAPIN1, ZNF503-AS2, GOLM1, FAM91A1, CHCT1, CACYBP, LIMS2, ENSG00000223745, VSNL1, SLC30A8, EFNA4, ENSG00000267760, MYRF, SLC36A1, FBXO30, ASIC3, TOM1L2, MNAT1, ZNF570, STX11, SH3PXD2A,
AC011516.1, AC010997.3, WDR13, MDFIC, PANX2, USP54, UBA2, AC010201.1, SNHG32, ENSG00000276958, ZFP41, CENPU, COL4A3, TAF1A-AS1, SCLY, BIRC3, AC073314.1, TAF1B, AC145124.1, ENSG00000257433, HJURP, ENSG00000235497, RRP7BP, RAD21, RPL26P34,
ENSG00000214657, PRH1-PRR4, EXOSC3, IGFBP7-AS1, SERPINH1, ARL13B, DHX57, SEPTIN7P13, RN7SL521P, RNF2, CENPH, SELENBP1, SLC25A5-AS1, ADNP2, SNIP1, KXD1, NIPA1, SUCLA2-AS1, ELP3, UBE2E1, SCAMP5, ZNF77, DUT, UBXN7, SCIN,
FAM25EP, CHEK2, AC074044.1, AL161756.1, MARK3P1, FGD5-AS1, BCAS3, LGI1, CH25H, ERI2, SLC43A2, TARDBP, RNU6-1079P, ZBED8L, THRA, RSU1, CCDC169-SOHLH2, TRABD, RAB5IF, ABHD17A, MIR301B, RBM12, TMEM176A, ENSG00000226036, DTL,
SLC1A2-AS2, ZNF646, GPS2, LOC122526780, SPECC1L-ADORA2A, SFSWAP, RASGRP1, SMG1P3, ENSG00000235338, HECTD2, MRPL27, NEIL2, DNAH3, HEMK2, FUCA2, ENSG00000258128, ZNF516-AS1, AP001453.1, EN2, LINC01843, ECHS1, DPM1, ENSG00000264860, SEH1L, IRF6,
ZMAT4, PHF8, ENSG00000267416, ATP5MG, AL390066.1, NME2, CAND2, GPR199P, GP6, POLR1G, ENSG00000235635, CHST4, SLC35A2, MYH14, INPP5K, PIGBOS1, JPT1, NCAPG2, PFKFB2, CRISP2, SNORD48, GRWD1, HSD52, AL049840.4, GALNT12,
ENSG00000224988, CCNB3, HNRNPLL, AC087289.2, MRPL20-AS1, MRPS6, SLC22A23, MMD, OTUD7A, PELI2, CDH1, ENSG00000224040, SLK, PFKFB3-AS1, ARL15, MTCO1P47, FAM86B1, PEX2, CA3, ZGPAT, ADAMTSL5, WAC, ENSG00000277764, LIN9, ENSG00000188185,
SLC18A2, OS9, ENSG00000188223, CYP51A1-AS1, MPST, USP40, AL138995.1, AARD, CNOT9, ADRA1D, TEX35, AL355001.2, ENSG00000279962, SETD5, TMEM229A, ENSG00000260537, GPS1, CYP4F2, EPG5, NDE1, SEPTIN7, CASKIN2, CLIC3, ENSG00000228956, CDKN1A,
GJB6, SPPL2A, GPRIN1, ZNF513, RAB40C, AC027097.2, PGS1, DMAP1, UPP2, MNS1, HSPD1, PRKCG, FAM20C, ICA1, KBTBD6, RFC3, RALGAPA1P1, DCUN1D5, RN7SL774P, ENSG00000225880, TTC19, PPFIBP2, NUP42, ENSG00000268061, TAP2,
LOC105371430, XPOT, UTP23, SLC18B1, CCDC62, KLHL26, MRTFA, AL590714.1, RBBP8, LRP3, AC084125.1, DNAJB2, SH2D4A, ENSG00000267265, MRPL43, RHBDD1, TNRC6C, ZBTB10, BAP1, ENSG00000233891, RTEL1, SF3B3, AC051649.1, STARD3, GRK1,
PGAP6, SLC33A2, CHEK1, MKRN4P, PRR3, RNU6-913P, GTPBP8, FAHD2B, OSBPL5, CRIPTO, TLE1, ENSG00000237945, COG5, ENSG00000226386, RNF139-DT, ENSG00000229204, PDSS1, TRAPPC9, TTLL5, LINC02356, IFT140, ENSG00000224341, ENSG00000224616, GAS2L3, ENTREP3,
GNL3L, JARID2-AS1, SLC44A2, CECR2, TBR1, EVC, METTL15, RBM33, CCT6A, KIAA1549, LGALS3BP, MIAT, ENSG00000260285, APAF1, AL359710.1, RPS21-DT, ENSG00000228393, ALDH18A1, MYDGF, ENSG00000283528, GFOD1, SIM1, RBM12B, AC022182.1, AC008403.3,
LAMA1, HENMT1, COL6A1, RAB4A, CHAC1, ENSG00000272994, PINK1, SAMD8, BTBD10, ENSG00000215838, ITGB3, TRAM1, AC022509.3, RP1, RPE, FZD7, ENSG00000239911, MED28, FBXL7, TTC32, WNK3, ENSG00000262402, ENSG00000231856, NEURL1B, ENSG00000218868,
FOXO1, MAPKAPK5, CA11, CYTL1, GRAP2, TMEM167B-DT, ENSG00000224167, ATP6V1A, FBLN2, PCDH10-DT, PDZRN4, SLCO4A1, AC137590.2, LIN52, ZNF460-AS1, LIPT2-AS1, AURKA, MAPKAP1, TMA7, FLT4, CHRNA7, PPP4R3B-DT, LINC01460, ITFG2-AS1, ST3GAL6,
VAMP4, ATP1A2, DSN1, AC009486.1, FGF12-AS2, PMS2P4, EIF3A, ENSG00000275201, ELF1, HEATR5A-DT, COPS9, MRPL57, SIX4, AC009309.1, WDR91, PAFAH2, ENSG00000260714, SMARCAD1, TMEM43, LOC124903750, ZBTB35, ENSG00000258101, B9D1, TIMM50, MLKL,
MAGOHB, MTHFS, AC133552.5, VAX2, ENSG00000214190, PIGL, EN2-DT, HP1BP3, TAOK1, CEMP1, TPPP3, VAMP7, ENSG00000259586, CHRD, AL645941.3, ENSG00000224027, NEAT1, ETAA1, SLC31A2, GMDS-DT, MRPL17, PLAAT3, ENSG00000250645, STXBP5, S100A10,
CCSER2, LOC124900637, ENSG00000250622, KCNG1, VMP1, RPL7, PTP4A2, LOC124901990, ENSG00000259897, ELMOD1, ENSG00000253971, MIR3944, ENSG00000261717, CCNI, SSBL5P, ENSG00000256615, ZNF442, CD2AP, SLC43A1, TYK2, ADTRP, SNAI3, ENSG00000226853, ENSG00000275559, SERPINB5,
SLC9A7P1, GIN1, URI1, ANKRD36BP2, SUMO2, MED15, SEC23A-AS1, DNAH1, ADARB1, NUTM2B-AS1, CASC17, ENSG00000274922, AEN, RDH14, ACIN1, BMAL1, CLEC12B, AL356309.1, USP13, ENSG00000178882, ALDH3A2, RMP24P1, GPAT3, ROPN1L, ENSG00000260870,
MRI1, C8orf88, ENSG00000249738, ENSG00000255835, CCDC88B, GON4L, KGD4, DNAJB1, PDLIM7, CLCN3, C10orf105, AGRN, LSM4, LARGE1, KLK15, KHDRBS3, ENSG00000263627, LOC101929494, CPEB1, SNRPC, ACP1, RNF212, LOC107984948, NUDT17, JPH3,
RPL10L, JTB-DT, RPL15, PPP1R12B, ATG16L1, RALGAPA2, SPATA33, BX072579.2, ENSG00000228323, MIR153-1, LINC03235, MAP2K7, ENSG00000255292, CMPK1, LEF1, TRIM47, TSEN34, MIR583, EEF1A1, PARD3B, TSC22D3, OSBPL8, MGAT1, COA4, TENT4A,
RAB3IP, USP8, MIR199A2, TAP1, MIR3188, HPCA, TBC1D25, BNIP3L, TNFRSF11B, ENSG00000245468, DYNC1LI2-DT, SERPINA5, GREB1, TRIAP1, ING3, TAB2, ENSG00000283618, PLAUR, LOC102724594, HMG20B, EML2, PCSK4, CNTD1, DPP9-AS1, PCBP4,
ENSG00000260093, LOC100287808, RGS9BP, TARBP2, AC125807.2, POLR1C, TRAFD1, ATP5MF-PTCD1, UBIAD1, SLAIN2, ZIM2-AS1, EXD1, FBXO38, RTRAF, SCAF11, ACTG1P25, TPM1, GOLPH3, STUB1, ZSCAN29, IGF2R, ADAM17, SPG11, Z94721.1, PABPC1L,
RNF216, ENSG00000276784, EPB41L4A-DT, PAQR9, AC104063.1, ZFP64, ZNF418, PLEKHH3, ALK, BEX4, ENSG00000233058, SEC22B, CNIH3, TWIST1, GNAQ, HYMAI, PRRT2, ZSCAN21, CHMP2B, PHTF2, FBXO22, ZNF638, ZNF829, AC244453.2, CHAF1A,
ENSG00000275646, IFITM3, THEM4, RFX7, KRTAP12-1, LINC01144, SIVA1, TAF1, TBCA, SLC4A1AP, WDR73, ENSG00000249141, MRPL4, PLEKHB2, IL12RB2, LINC00607, RPS3, ZBTB34, CZIB, NXN, AC025262.1, MTMR14, MMD2, ITPR3, PGAM1,
ZNF529-AS1, SNAPC3, F8, ENSG00000214796, ZNF341-AS1, CELF6, KPNB1-DT, WWC2-AS2, SEPTIN11, GUCY1A2, AC005225.2, TMEM52, SPATA4, SCX, LEPROT, WDFY3, LYPLAL1-DT, UTP15, ENSG00000271697, OSBPL3, PHF20L1, KDM4A, IKZF3, MT1X, PPIEL,
TLN2, GPER1, MBD6, TERT, ZFAND3, MYLIP, AJ003147.1, ENSG00000244879, RLF, LBX1-AS1, TMEM126A, BLCAP, LOC101928893, SNORD25, PPP6R3, ENSG00000224816, HORMAD2-AS1, MAN1A2, STXBP3, PAH, MTIF3, VIM, ENSG00000283332, KITLG, TIMM44,
ENSG00000230690, RPRD1A, CCDC25, ENSG00000234709, COG2, PPP1R3F, GDPD1, SLC10A7, SLC9A2, CDC6, LRIG3-DT, EFCAB7, LDHAL6B, HSPE1-MOB4, KCTD19, SLC27A6, AC068446.2, LINC00837, RPP38, SGCB, ENSG00000257718, BAZ2A, ENSG00000244627, NFATC4, ZNRF3
